p450
Homo sapiens, Enrichr library Pfam Domains 2019

Set type: genes whose proteins contain a domain or belong to a family
Resource: https://pfam.xfam.org/

Genes (60):
- CYP11A1 (cytochrome P450 family 11 subfamily A member 1)
- CYP11B1 (cytochrome P450 family 11 subfamily B member 1)
- CYP11B2 (cytochrome P450 family 11 subfamily B member 2)
- CYP17A1 (cytochrome P450 family 17 subfamily A member 1)
- CYP19A1 (cytochrome P450 family 19 subfamily A member 1)
- CYP1A1 (cytochrome P450 family 1 subfamily A member 1)
- CYP1A2 (cytochrome P450 family 1 subfamily A member 2)
- CYP1B1 (cytochrome P450 family 1 subfamily B member 1)
- CYP20A1 (cytochrome P450 family 20 subfamily A member 1)
- CYP21A2 (cytochrome P450 family 21 subfamily A member 2)
- CYP24A1 (cytochrome P450 family 24 subfamily A member 1)
- CYP26A1 (cytochrome P450 family 26 subfamily A member 1)
- CYP26B1 (cytochrome P450 family 26 subfamily B member 1)
- CYP26C1 (cytochrome P450 family 26 subfamily C member 1)
- CYP27A1 (cytochrome P450 family 27 subfamily A member 1)
- CYP27B1 (cytochrome P450 family 27 subfamily B member 1)
- CYP27C1 (cytochrome P450 family 27 subfamily C member 1)
- CYP2A13 (cytochrome P450 family 2 subfamily A member 13)
- CYP2A6 (cytochrome P450 family 2 subfamily A member 6)
- CYP2A7 (cytochrome P450 family 2 subfamily A member 7)
- CYP2B6 (cytochrome P450 family 2 subfamily B member 6)
- CYP2C18 (cytochrome P450 family 2 subfamily C member 18)
- CYP2C19 (cytochrome P450 family 2 subfamily C member 19)
- CYP2C8 (cytochrome P450 family 2 subfamily C member 8)
- CYP2C9 (cytochrome P450 family 2 subfamily C member 9)
- CYP2D6 (cytochrome P450 family 2 subfamily D member 6 (gene/pseudogene))
- CYP2D7 (cytochrome P450 family 2 subfamily D member 7 (gene/pseudogene))
- CYP2E1 (cytochrome P450 family 2 subfamily E member 1)
- CYP2F1 (cytochrome P450 family 2 subfamily F member 1)
- CYP2G1P (cytochrome P450 family 2 subfamily G member 1, pseudogene)
- CYP2J2 (cytochrome P450 family 2 subfamily J member 2)
- CYP2R1 (cytochrome P450 family 2 subfamily R member 1)
- CYP2S1 (cytochrome P450 family 2 subfamily S member 1)
- CYP2U1 (cytochrome P450 family 2 subfamily U member 1)
- CYP2W1 (cytochrome P450 family 2 subfamily W member 1)
- CYP39A1 (cytochrome P450 family 39 subfamily A member 1)
- CYP3A4 (cytochrome P450 family 3 subfamily A member 4)
- CYP3A43 (cytochrome P450 family 3 subfamily A member 43)
- CYP3A5 (cytochrome P450 family 3 subfamily A member 5)
- CYP3A7 (cytochrome P450 family 3 subfamily A member 7)
- CYP46A1 (cytochrome P450 family 46 subfamily A member 1)
- CYP4A11 (cytochrome P450 family 4 subfamily A member 11)
- CYP4A22 (cytochrome P450 family 4 subfamily A member 22)
- CYP4B1 (cytochrome P450 family 4 subfamily B member 1)
- CYP4F11 (cytochrome P450 family 4 subfamily F member 11)
- CYP4F12 (cytochrome P450 family 4 subfamily F member 12)
- CYP4F2 (cytochrome P450 family 4 subfamily F member 2)
- CYP4F22 (cytochrome P450 family 4 subfamily F member 22)
- CYP4F3 (cytochrome P450 family 4 subfamily F member 3)
- CYP4F8 (cytochrome P450 family 4 subfamily F member 8)
- CYP4V2 (cytochrome P450 family 4 subfamily V member 2)
- CYP4X1 (cytochrome P450 family 4 subfamily X member 1)
- CYP4Z1 (cytochrome P450 family 4 subfamily Z member 1)
- CYP4Z2P (cytochrome P450 family 4 subfamily Z member 2, pseudogene)
- CYP51A1 (cytochrome P450 family 51 subfamily A member 1)
- CYP7A1 (cytochrome P450 family 7 subfamily A member 1)
- CYP7B1 (cytochrome P450 family 7 subfamily B member 1)
- CYP8B1 (cytochrome P450 family 8 subfamily B member 1)
- PTGIS (prostaglandin I2 synthase)
- TBXAS1 (thromboxane A synthase 1)
